# Nemaline bodies

Organism: Homo sapiens
Source: DisGeNET, all sources
Class: Finding

Score 0.1 to 0.3 (15):
ACTA1 CFL2 NEB NDUFB3 RYR1 TNNT1 TPM2 TPM3 KLHL41 LMOD3 PYROXD1 MYPN MYO18B KLHL40 KBTBD13

UMLS: C3808039
